Organism: Homo sapiens
Source: Harmonizome
Gene-disease associations sourced from curated repositories, GWAS catalogues, animal models and the scientific literature

Maxillofacial Abnormalities: COL3A1, MTHFR
Low-Grade Salivary Gland Carcinoma: CD6, ETV6, EWSR1, NTRK3
Lactational Amenorrhea: GALNS, GAST, PAGR1, PRL
Anal And Rectal Conditions: CFTR
Glomerulopathy With Fibronectin Deposits: CD46, CFHR5, FN1, SCGB1A1, PACC1
Psychiatric Hospitalization: ANK2, BDNF, CYP2D6, SCN5A, WFS1
Primary Peritonitis: C5, GSK3B, IFNG
Radial Metaphyseal Irregularity: COMP
Benign Thyroid Nodule: MMP2, TACSTD2
Transient Myocardial Ischemia: C5AR1, NPY
Encephalitis, Polio: PVR
Acral Dystrophic Epidermolysis Bullosa: COL7A1
Acanthocytosis With Hypobetalipoproteinemia: ANGPTL3, APOB
Cortical Congenital Hyperostosis: A4GALT, AHSG, COL1A1, COL1A2, SLC37A2
Myeloid Proliferations Associated With Down Syndrome: GATA1
Abnormality Of Renal Excretion: DMP1, ENPP1
  An altered ability of the kidneys to void urine and/or specific substances. (Human Phenotype Ontology, HP_0011036)
Hydrolethalus Syndrome 1: HYLS1, KIF7, PUS3
External Carotid Artery Thrombosis: ITGA2B, ITGB3, KLKB1, SERPIND1
Opisthorchis Viverrini Infection: CYP2A6, FBN2, LGALS1, MTHFR
Flattened Metatarsal Heads: IHH, PRG4
  Abnormally flat shape of the heads of the metatarsal bones. (Human Phenotype Ontology, HP_0005194)
Infantile Constant Exotropia: NONO
Inherited Thyroxine-Binding Globulin Deficiency: SERPINA7, TG
Chemical Gastritis: TP53
Multiple Self-Healing Epithelioma Of Ferguson-Smith: TGFBR1
Mixed Carcinoma: ERBB2, ESRRA, ESRRB
Essential Mixed Cryoglobulinemia: BCL2, IFNA2
Anoxia: HIF1A, IRAK1, IRAK4, NOS2, VEGFA
  absence or almost complete absence of oxygen from inspired gases, in blood or tissues (Mammalian Phenotype Ontology, MP_0002316)
Polyglandular Failure: HLA-DRB1
Vascular Aneurysm: CTSS, LOX, MYLK, PKD1, STAT3
Calcium Pyrophosphate Arthropathy: ANK1, ANKH, ENPP1, POU1F1, SLC20A1

Collection: DisGeNET Gene-Disease Associations
